Set: PMC10151561-Table 1.xlsx-Sheet1-AKT1 AKT1
Species: Homo sapiens
Database: Enrichr library Rummagene kinases
Study: PMC10151561
Set type: gene sets mined from supplementary tables of open-access papers
Resource: https://rummagene.com/

Genes (72):
- AKT2 (AKT serine/threonine kinase 2)
- ALPL (alkaline phosphatase, biomineralization associated)
- ATG7 (autophagy related 7)
- BST1 (bone marrow stromal cell antigen 1)
- CD93 (CD93 molecule)
- CLEC6A (C-type lectin domain containing 6A)
- CPPED1 (calcineurin like phosphoesterase domain containing 1)
- CREB5 (cAMP responsive element binding protein 5)
- CRISPLD2 (cysteine rich secretory protein LCCL domain containing 2)
- CSF3 (colony stimulating factor 3)
- CSF3R (colony stimulating factor 3 receptor)
- CTSG (cathepsin G)
- CXCR1 (C-X-C motif chemokine receptor 1)
- CXCR2 (C-X-C motif chemokine receptor 2)
- CYBB (cytochrome b-245 beta chain)
- CYP4F3 (cytochrome P450 family 4 subfamily F member 3)
- DNASE1 (deoxyribonuclease 1)
- DYSF (dysferlin)
- ELANE (elastase, neutrophil expressed)
- ENTPD4 (ectonucleoside triphosphate diphosphohydrolase 4)
- F3 (coagulation factor III, tissue factor)
- FCGR3A (Fc gamma receptor IIIa)
- FCGR3B (Fc gamma receptor IIIb)
- FPR1 (formyl peptide receptor 1)
- G0S2 (G0/G1 switch 2)
- HMGB1 (high mobility group box 1)
- HPSE (heparanase)
- IL17A (interleukin 17A)
- IL1B (interleukin 1 beta)
- IL6 (interleukin 6)
- IRAK4 (interleukin 1 receptor associated kinase 4)
- ITGAM (integrin subunit alpha M)
- ITGB2 (integrin subunit beta 2)
- KCNJ15 (potassium inwardly rectifying channel subfamily J member 15)
- KCNN3 (potassium calcium-activated channel subfamily N member 3)
- LILRA1 (leukocyte immunoglobulin like receptor A1)
- LILRA2 (leukocyte immunoglobulin like receptor A2)
- LILRA3 (leukocyte immunoglobulin like receptor A3)
- LILRA4 (leukocyte immunoglobulin like receptor A4)
- LILRA6 (leukocyte immunoglobulin like receptor A6)
- LILRB1 (leukocyte immunoglobulin like receptor B1)
- LILRB2 (leukocyte immunoglobulin like receptor B2)
- LILRB5 (leukocyte immunoglobulin like receptor B5)
- MAPK1 (mitogen-activated protein kinase 1)
- MAPK3 (mitogen-activated protein kinase 3)
- MGAM (maltase-glucoamylase)
- MME (membrane metalloendopeptidase)
- MMP9 (matrix metallopeptidase 9)
- MPO (myeloperoxidase)
- MTOR (mechanistic target of rapamycin kinase)
- PADI4 (peptidyl arginine deiminase 4)
- PDE4B (phosphodiesterase 4B)
- PIK3CA (phosphatidylinositol-4,5-bisphosphate 3-kinase catalytic subunit alpha)
- PTAFR (platelet activating factor receptor)
- RIPK1 (receptor interacting serine/threonine kinase 1)
- RIPK3 (receptor interacting serine/threonine kinase 3)
- SELP (selectin P)
- SELPLG (selectin P ligand)
- SIGLEC14 (sialic acid binding Ig like lectin 14)
- SIGLEC5 (sialic acid binding Ig like lectin 5)
- SLC22A4 (solute carrier family 22 member 4)
- SLC25A37 (solute carrier family 25 member 37)
- TECPR2 (tectonin beta-propeller repeat containing 2)
- TLR2 (toll like receptor 2)
- TLR4 (toll like receptor 4)
- TLR7 (toll like receptor 7)
- TLR8 (toll like receptor 8)
- TNF (tumor necrosis factor)
- TNFRSF10A (TNF receptor superfamily member 10a)
- TNFRSF10B (TNF receptor superfamily member 10b)
- TNFRSF10C (TNF receptor superfamily member 10c)
- TNFRSF10D (TNF receptor superfamily member 10d)
